GO term: phosphatidyl-N-methylethanolamine N-methyltransferase activity
Species: Homo sapiens
Database: Gene Ontology annotations
Description: Catalysis of the reaction: S-adenosyl-L-methionine + phosphatidyl-N-methylethanolamine = S-adenosyl-L-homocysteine + phosphatidyl-N-dimethylethanolamine. Also catalyzes the transfer of a further methylgroup, producing phosphatidylcholine.
Identifier: GO:0000773
Synonyms: PLMT
Parent terms: is a N-methyltransferase activity; is a S-adenosylmethionine-dependent methyltransferase activity
Aspect: molecular function
Evidence codes: IBA biological aspect of ancestor; IEA electronic annotation

Genes annotated directly (1):
- PEMT (phosphatidylethanolamine N-methyltransferase): enables, IEA; IBA
